Relations of Homo sapiens AGPAT2 in curated interaction databases, through Pathway Commons

AGPAT2 interacts with ABCG8 (BioGRID) [PMID 21988832]; ANKRD28 (BioGRID) [PMID 21988832]; APLNR (IntAct/BioGRID) [PMID 28514442, 33961781]; AQP3 (BioGRID) [PMID 33961781]; ARF1 (HPRD) [PMID 15107860]; ATP12A (BioGRID) [PMID 33961781]; ATP1A3 (BioGRID) [PMID 33961781]; ATP6V0A1 (BioGRID) [PMID 33961781]; C3orf52 (BioGRID) [PMID 33961781]; CAV2 (BioGRID) [PMID 33961781]; CFTR (IntAct) [PMID 26618866]; CLEC2D (BioGRID) [PMID 33961781]; CLN3 (BioGRID) [PMID 33961781]; COMTD1 (BioGRID) [PMID 33961781]; ESR1 (IntAct/BioGRID) [PMID 31527615]; EVA1C (BioGRID) [PMID 33961781]; FAM131C (BioGRID) [PMID 33961781]; FFAR1 (BioGRID) [PMID 33961781]; FPR2 (BioGRID) [PMID 33961781]; GMPS (BioGRID) [PMID 21988832]; GP9 (BioGRID) [PMID 33961781]; GPBAR1 (BioGRID) [PMID 33961781]; GPR182 (BioGRID) [PMID 33961781]; H1-3 (IntAct/BioGRID) [PMID 26186194, 28514442]; H4C1 (BioGRID) [PMID 30804502].
AGPAT2 interacts with H4C11 (BioGRID) [PMID 30804502]; H4C12 (BioGRID) [PMID 30804502]; H4C13 (BioGRID) [PMID 30804502]; H4C14 (BioGRID) [PMID 30804502]; H4C15 (BioGRID) [PMID 30804502]; H4C16 (BioGRID) [PMID 30804502]; H4C2 (BioGRID) [PMID 30804502]; H4C3 (BioGRID) [PMID 30804502]; H4C4 (BioGRID) [PMID 30804502]; H4C5 (BioGRID) [PMID 30804502]; H4C6 (BioGRID) [PMID 30804502]; H4C8 (BioGRID) [PMID 30804502]; H4C9 (BioGRID) [PMID 30804502]; HPCAL1 (BioGRID) [PMID 33961781]; HSPA2 (BioGRID) [PMID 33961781]; HSPA8 (BioGRID) [PMID 33961781]; INS (BioGRID) [PMID 32457219]; INTU (IntAct/BioGRID) [PMID 27173435]; MFSD11 (BioGRID) [PMID 33961781]; MFSD4A (BioGRID) [PMID 33961781]; MS4A4A (IntAct/BioGRID) [PMID 30833792]; P2RY6 (IntAct/BioGRID) [PMID 30833792]; P2RY8 (BioGRID) [PMID 33961781]; PCDHB3 (BioGRID) [PMID 33961781]; PCDHB7 (BioGRID) [PMID 33961781].
AGPAT2 interacts with PHF11 (BioGRID) [PMID 21988832]; PHRF1 (BioGRID) [PMID 21988832]; RAMP3 (BioGRID) [PMID 33961781]; RNF5 (BioGRID) [PMID 33961781]; SEC62 (BioGRID) [PMID 33961781]; SGCA (BioGRID) [PMID 33961781]; SIGMAR1 (BioGRID) [PMID 33961781]; SLC15A3 (IntAct/BioGRID) [PMID 30833792]; SLC1A1 (BioGRID) [PMID 33961781]; SLC22A16 (IntAct/BioGRID) [PMID 28514442]; SLC23A2 (BioGRID) [PMID 21988832]; SLC2A1 (BioGRID) [PMID 33961781]; SLC2A8 (BioGRID) [PMID 33961781]; SLC39A12 (IntAct/BioGRID) [PMID 28514442]; SLC6A15 (IntAct/BioGRID) [PMID 28514442, 33961781]; STING1 (IntAct) [PMID 29251827]; TGOLN2 (BioGRID) [PMID 35696571]; TMEM184A (BioGRID) [PMID 33961781]; TMEM70 (BioGRID) [PMID 33961781]; TMPRSS4 (BioGRID) [PMID 34709727]; TNFSF13 (BioGRID) [PMID 33961781]; TOP3B (BioGRID) [PMID 35748872]; TRIM25 (BioGRID) [PMID 29117863]; TSPAN17 (BioGRID) [PMID 33961781]; TTYH1 (BioGRID) [PMID 33961781].
AGPAT2 interacts with TUSC2 (BioGRID) [PMID 33961781]; UNC93B1 (IntAct/BioGRID) [PMID 30833792]; VIPR1 (BioGRID) [PMID 33961781]; VSIG4 (BioGRID) [PMID 33961781].
AGPAT2 is in a complex with BSCL2 (CORUM) [PMID 25737955]; LPIN1 (CORUM) [PMID 25737955].